Organism: Mus musculus
Source: Gene Ontology annotations
Aspect: biological process
Evidence codes: IEA electronic annotation; IMP mutant phenotype; ISO sequence orthology

Genes annotated directly (2):
- Tspo (translocator protein): involved in, IMP (occurs in mitochondrion) PMID:25470454
- Fis1 (fission, mitochondrial 1): involved in, IEA; ISO

Further genes annotated to more specific terms (28):
- Ppargc1a (peroxisome proliferative activated receptor, gamma, coactivator 1 alpha)
- Mir1a-1 (microRNA 1a-1)
- Atp5if1 (ATP synthase inhibitory factor subunit 1)
- Ncor1 (nuclear receptor co-repressor 1)
- Entpd1 (ectonucleoside triphosphate diphosphohydrolase 1)
- Pfkfb1 (6-phosphofructo-2-kinase/fructose-2,6-biphosphatase 1)
- Ppara (peroxisome proliferator activated receptor alpha)
- Slc4a1 (solute carrier family 4 (anion exchanger), member 1)
- Hdac4 (histone deacetylase 4)
- Flcn (folliculin)
- Myog (myogenin)
- Trim63 (tripartite motif-containing 63)
- Nupr1 (nuclear protein transcription regulator 1)
- Pid1 (phosphotyrosine interaction domain containing 1)
- Ppp2ca (protein phosphatase 2 (formerly 2A), catalytic subunit, alpha isoform)
- Mtch2 (mitochondrial carrier 2)
- Tigar (Trp53 induced glycolysis regulatory phosphatase)
- Sirt6 (sirtuin 6)
- Fbp1 (fructose bisphosphatase 1)
- Stat3 (signal transducer and activator of transcription 3)
- Mir1a-2 (microRNA 1a-2)
- Ddit4 (DNA-damage-inducible transcript 4)
- Parp1 (poly (ADP-ribose) polymerase family, member 1)
- Actn3 (actinin alpha 3)
- Git1 (GIT ArfGAP 1)
- Cbfa2t3 (CBFA2/RUNX1 translocation partner 3)
- Prkaca (protein kinase, cAMP dependent, catalytic, alpha)
- Ier3 (immediate early response 3)

GO term: negative regulation of ATP metabolic process
Any process that stops, prevents or reduces the frequency, rate or extent of ATP metabolic process.
Identifier: GO:1903579
Synonyms: down regulation of ATP metabolic process; down regulation of ATP metabolism; down-regulation of ATP metabolic process; down-regulation of ATP metabolism; downregulation of ATP metabolic process; downregulation of ATP metabolism
Parent terms: is a negative regulation of purine nucleotide metabolic process; is a regulation of ATP metabolic process
Regulates: negatively regulates ATP metabolic process
Child terms with annotated genes: negative regulation of glycolytic process (24); negative regulation of ATP biosynthetic process (4)
